Organism: Homo sapiens
Source: ChEA3 tissue library, adipose
Content: genes co-expressed with the factor in samples of this tissue

Co-expressed genes (300):
DDX17, DMTF1, ZNF84, OGT, ZMAT1, ZNF662, NR2C2, NKTR, TARBP1, ZNF224, KLHL3, OGA, RNPC3, FOXJ3, POGZ, ZNF33A, GATAD1, N4BP2L2, PNISR, ZNF160, PLEKHH2, RBM5, ATG14, SENP7, ZKSCAN8,
DGKE, ZNF736, EZH1, ZC3H11A, NPHP3, PPP4R1L, SP1, DENND11, GPRASP1, KLF8, RRN3P1, CCDC14, STARD9, HP1BP3, NCBP3, MASP2, AGO4, TRMT10B, GOLGA8N, MYSM1, MSS51, ENOSF1, FIGN, MBTD1, CEP126,
SECISBP2, CEP95, ZMYM6, FNBP4, CCNT2, ZNF789, TTC17, TENM1, ZNF621, ZNF655, PER3, WSB1, POLI, ZDHHC21, THUMPD1, RP11-632K20.7, INTS3, PRPF3, RBM26, REV1, PTGR3, FAM13A, LUC7L2, KANSL1L, SENP6,
SLC25A27, BICRAL, EPB41L2, PEX1, ZNF75D, ZNF83, NSD3, ABCA5, SF3B1, KDM3A, ALG13, ZBTB44, LAMA3, ANGEL2, ITSN2, DPY19L2P1, ATG2B, ALPK1, BTAF1, RP11-488L18.4, RCOR3, YTHDC2, ZNF441, PPWD1, CNTNAP3B,
SESTD1, UACA, ARHGAP21, TRIM52, CEP162, KDM3B, DICER1, CFAP44, THOC1, TTC14, GOLGA6L5P, USPL1, CEP57, ABLIM1, NR2C1, SGK3, PELI2, RIMKLB, ASPA, CCDC191, MARF1, GOLGA8B, MDM4, ZNF700, TACC1,
PCF11, COL25A1, CCDC39, TNRC6A, ANAPC4, KRIT1, SRSF11, RBM25, OFD1, ERCC5, ZNF280D, EEF2K, NEK3, HPS4, PIKFYVE, CCDC186, DPY19L2, YTHDC1, CARF, SUN1, KANSL3, LUC7L3, SFPQ, AFDN, SH3D19,
ZDHHC17, GHR, ANKRD10, RGL4, ZNF841, ZNF431, PAXBP1, RELCH, ESYT2, GABRE, FYRD1, ELK4, EIF4EBP2, CEP68, ZFP14, GOLGA8A, ZNF558, LIMA1, ZNF326, HYCC2, KDM7A, IKBKB, TIA1, GON4L, ABCA10,
EFCAB14, PAN2, C2CD2, PCMTD2, SETDB1, ADAT2, ARGLU1, RBBP6, CFLAR, GPBP1L1, USP13, MFSD8, ZNF266, PRP4K, ZNF24, EXOC6B, MRTFB, CREBZF, AGTPBP1, MYO5C, PPP1R9A, TCERG1, SYNJ1, ANKRD29, U2SURP,
IL16, PKN2, PCMTD1, MOB3B, CLASP2, ZNF704, SMARCA2, SCAND2P, CNTRL, ATP8A1, SETD7, CCDC66, CTD-2245F17.3, LRCH1, CARD8, CXorf38, RBM39, PIAS1, DNM3, BTBD8, ZBTB40, SLK, AKAP11, TENT2, RNF38,
LIFR, ATOSA, RGPD6, KLF3, GAB3, AP000347.2, ARID4A, RMND5A, MLLT10, DSC2, GTF2IRD2B, CDS2, CEP135, TXNIP, RNF146, AHCTF1, PTBP2, CASP10, FOXN2, FHIP2A, FBXO3, POU2F1, TRIM33, GIT2, STAG3L5P,
ECHDC2, DOCK9, SMAD4, PHC1, SNX1, FPGT-TNNI3K, DNAAF9, SCAF11, ZNF680, HEATR5B, AHSA2P, AMY2B, CCT6A3P, UBAP1L, CD46, GSAP, ADGRF5, ARHGEF6, KLHDC1, PPP1R12B, ARHGAP19, MARCHF6, PDE6C, ARHGEF7, ZNF182,
AQP7, ZNF136, RBL2, PCM1, SASH1, PECAM1, DDX42, LYST, TSSK4, CFAP70, CTPS2, FCHO2, CREBRF, RSRC2, SLC35A3, RBM6, KIDINS220, KHDC4, XRN1, ZNF767P, KMT5B, SHE, AFF1, WDFY2, NLRP1

Transcription factor: ZNF514 (zinc finger protein 514)
